# dermatographia

Organism: Homo sapiens
Source: Harmonizome dataset DISEASES Text-mining Gene-Disease Association Evidence Scores
Set type: disease
Association: gene-disease associations from automated text-mining of biomedical literature
Measurement: association by text-mining

An urticaria induced by stroking of the skin. (Human Disease Ontology, DOID_743)

Genes (39):
RAX2, HRH1, FCER1A, TPT1, TRPV3, TRPV2, POLK, FLAD1, MED28, NLRP3, TRPV1, LATS2, MS4A2, TRPV4, HDC, TCN2, AMBP, FIP1L1, RNASE2, CCR6, IKBKG, TAC1, CD63, LCT, CYGB,
CCR3, KNG1, AHSG, PTGS1, SERPING1, MEFV, C3, SCARB2, CD36, VIP, IL5, SCARB1, RNASE3, CRP
